# 19123479-TableS1

Organism: Homo sapiens
Source: Harmonizome dataset GeneSigDB Published Gene Signatures
Set type: PubMedID
Association: gene-PubMedID associations by PubMedID of publication reporting gene signature
Measurement: association by data aggregation

Genes (100):
- AKNA (AT-hook transcription factor)
- ALG2 (ALG2 alpha-1,3/1,6-mannosyltransferase)
- ARIH1 (ariadne RBR E3 ubiquitin protein ligase 1)
- ARL5B (ARF like GTPase 5B)
- ATF2 (activating transcription factor 2)
- ATF3 (activating transcription factor 3)
- ATG101 (autophagy related 101)
- AXIN1 (axin 1)
- BEX4 (brain expressed X-linked 4)
- BRD1 (bromodomain containing 1)
- BTN2A1 (butyrophilin subfamily 2 member A1)
- C1orf216 (chromosome 1 open reading frame 216)
- C2orf42 (chromosome 2 open reading frame 42)
- C3orf52 (chromosome 3 open reading frame 52)
- CBLB (Cbl proto-oncogene B)
- CDC37L1 (cell division cycle 37 like 1, HSP90 cochaperone)
- CDR2 (cerebellar degeneration related protein 2)
- CEBPB (CCAAT enhancer binding protein beta)
- CEBPG (CCAAT enhancer binding protein gamma)
- CERK (ceramide kinase)
- CHIC2 (cysteine rich hydrophobic domain 2)
- CRTC2 (CREB regulated transcription coactivator 2)
- DCAF1 (DDB1 and CUL4 associated factor 1)
- DDIT3 (DNA damage inducible transcript 3)
- DNAJB9 (DnaJ heat shock protein family (Hsp40) member B9)
- DNAJC3 (DnaJ heat shock protein family (Hsp40) member C3)
- DUSP16 (dual specificity phosphatase 16)
- E2F7 (E2F transcription factor 7)
- EDRF1 (erythroid differentiation regulatory factor 1)
- EIF2AK3 (eukaryotic translation initiation factor 2 alpha kinase 3)
- ERN1 (endoplasmic reticulum to nucleus signaling 1)
- ERRFI1 (ERBB receptor feedback inhibitor 1)
- ESS2 (ess-2 spliceosome associated protein)
- FBXL12 (F-box and leucine rich repeat protein 12)
- FEM1B (fem-1 homolog B)
- FIP1L1 (factor interacting with PAPOLA and CPSF1)
- GCC1 (GRIP and coiled-coil domain containing 1)
- GDF15 (growth differentiation factor 15)
- GRPEL2 (GrpE like 2, mitochondrial)
- GTF2B (general transcription factor IIB)
- HBP1 (HMG-box transcription factor 1)
- HERPUD1 (homocysteine inducible ER protein with ubiquitin like domain 1)
- HERPUD2 (HERPUD family member 2)
- HSF2 (heat shock transcription factor 2)
- IER5 (immediate early response 5)
- ITPKC (inositol-trisphosphate 3-kinase C)
- JMY (junction mediating and regulatory protein, p53 cofactor)
- KHDC4 (KH domain containing 4, pre-mRNA splicing factor)
- KIAA0232 (KIAA0232)
- KLF11 (KLF transcription factor 11)
- KLF4 (KLF transcription factor 4)
- MBIP (MAP3K12 binding inhibitory protein 1)
- MED8 (mediator complex subunit 8)
- MEF2A (myocyte enhancer factor 2A)
- MGAT1 (alpha-1,3-mannosyl-glycoprotein 2-beta-N-acetylglucosaminyltransferase)
- MIER2 (MIER family member 2)
- MIS12 (MIS12 kinetochore complex component)
- MOB3C (MOB kinase activator 3C)
- MOSMO (modulator of smoothened)
- MTMR3 (myotubularin related protein 3)
- NFIL3 (nuclear factor, interleukin 3 regulated)
- NRBF2 (nuclear receptor binding factor 2)
- NSUN3 (NOP2/Sun RNA methyltransferase 3)
- NT5DC2 (5'-nucleotidase domain containing 2)
- NUP50 (nucleoporin 50)
- OTUD1 (OTU deubiquitinase 1)
- PIM2 (Pim-2 proto-oncogene, serine/threonine kinase)
- PNPLA8 (patatin like domain 8, phospholipase A2)
- POLR3E (RNA polymerase III subunit E)
- PPP1R15A (protein phosphatase 1 regulatory subunit 15A)
- PTPN21 (protein tyrosine phosphatase non-receptor type 21)
- PUM1 (pumilio RNA binding family member 1)
- RGMB (repulsive guidance molecule BMP co-receptor b)
- RIT1 (Ras like without CAAX 1)
- RNF44 (ring finger protein 44)
- SAV1 (salvador family WW domain containing protein 1)
- SERPINB8 (serpin family B member 8)
- SESN2 (sestrin 2)
- SETX (senataxin)
- SIN3A (SIN3 transcription regulator family member A)
- SNRK (SNF related kinase)
- SSR2 (signal sequence receptor subunit 2)
- TFIP11 (tuftelin interacting protein 11)
- TICAM1 (TIR domain containing adaptor molecule 1)
- TICAM2 (TIR domain containing adaptor molecule 2)
- TMEM39A (transmembrane protein 39A)
- TRAF6 (TNF receptor associated factor 6)
- TRIB1 (tribbles pseudokinase 1)
- TRIM11 (tripartite motif containing 11)
- TRMO (tRNA methyltransferase O)
- TSC22D1 (TSC22 domain family member 1)
- TSLIG2 (tRNA splicing ligase complex subunit 2)
- UBALD2 (UBA like domain containing 2)
- UBAP1 (ubiquitin associated protein 1)
- UBTD2 (ubiquitin domain containing 2)
- USP30 (ubiquitin specific peptidase 30)
- WSB1 (WD repeat and SOCS box containing 1)
- WTAP (WT1 associated protein)
- ZNF140 (zinc finger protein 140)
- ZNF746 (zinc finger protein 746)

Study: PMID:19123479
Link: http://genesigdb.org/genesigdb/signaturedetail.jsp?signatureId=19123479-TableS1
